Organism: Drosophila melanogaster
Source: FlyBase phenotype annotations (phenotypic class, or the anatomical structure affected)

Genes whose perturbation gives this phenotype (6):
- Nrg (Neuroglian): Nrg<849> PMID:10623902
- X11L (X11L): X11L<80> PMID:23658195
- Lar (Leukocyte-antigen-related-like): Lar<451> (adult stage, somatic clone) PMID:18356078
- Tao (Tao): Tao<GD8262> (pupal stage) PMID:21248138
- trio (trio): trio<E4.1> (somatic clone) PMID:10798397
- mud: mud<4> PMID:10623902

Further genes annotated to more specific terms (40):
- dac (dachshund)
- Sema5c (Semaphorin 5c)
- Eph (Eph receptor tyrosine kinase)
- Act5C (Actin 5C)
- mys (myospheroid)
- PsGEF (Protostome-specific GEF)
- CG13377 (uncharacterized protein)
- bun (bunched)
- eas (easily shocked)
- FoxP (Forkhead box P)
- Ephrin (ephrin)
- dsh (dishevelled)
- CG32572 (uncharacterized protein)
- Ptpmeg (Protein tyrosine phosphatase Meg)
- ssh (slingshot)
- tap (target of Poxn)
- Dscam1 (Down syndrome cell adhesion molecule 1)
- ap (apterous)
- Cyfip (Cytoplasmic FMR1 interacting protein)
- neur (neuralized)
- Vap33 (VAMP-associated protein 33kDa)
- inc (insomniac)
- Ube3a (Ubiquitin protein ligase E3A)
- fuss (fussel)
- Nab2 (Nuclear polyadenosine RNA-binding 2)
- Fmr1 (Fragile X messenger ribonucleoprotein 1)
- sle (slender lobes)
- tum (tumbleweed)
- sick (sickie)
- sgl (sugarless)
- Git (G protein-coupled receptor kinase interacting ArfGAP)
- drl (derailed)
- twf (twinfilin)
- Fas2 (Fasciclin 2)
- Wnt5 (Wnt oncogene analog 5)
- CG3638 (uncharacterized protein)
- Cdc42 (Cell division cycle 42)
- kis (kismet)
- robo3 (roundabout 3)
- DAAM (Dishevelled Associated Activator of Morphogenesis)

Phenotype: mushroom body vertical lobe
Bundle of Kenyon cell projections that arises from the anterior end of the pedunculus and projects dorsally. It consists of two components: the alpha lobe and alpha' lobe.
Identifier: FBbt:00005407
Synonyms: dorsal lobe of mushroom body; vertical branch of mushroom body; vertical lobe of mushroom body; VL
Parent terms: is a synaptic neuropil domain; is a mushroom body neuropil subdivision; part of lobe system of mushroom body
Child terms with annotated genes: vertical lobe of adult mushroom body (41)
